glycolipid biosynthetic process
Sus scrofa, Gene Ontology annotations

The chemical reactions and pathways resulting in the formation of glycolipid, a class of 1,2-di-O-acylglycerols joined at oxygen 3 by a glycosidic linkage to a carbohydrate part (usually a mono-, di- or tri-saccharide).

Identifier: GO:0009247
Synonyms: glycolipid anabolism; glycolipid biosynthesis; glycolipid formation; glycolipid synthesis
Parent terms: is a glycolipid metabolic process; is a lipid biosynthetic process; is a carbohydrate derivative biosynthetic process
Child terms with annotated genes: GPI anchor biosynthetic process (26); glycosphingolipid biosynthetic process (24); galactolipid biosynthetic process (2); dolichol phosphate mannose biosynthetic process (3)
Aspect: biological process
Evidence codes: IBA biological aspect of ancestor; IEA electronic annotation; ISS sequence or structural similarity

Genes annotated directly (4):
- F1S650: involved in, IBA
- ST3GAL6 (ST3 beta-galactoside alpha-2,3-sialyltransferase 6): involved in, IBA; IEA
- SCCPDH (saccharopine dehydrogenase (putative)): involved in, IBA
- GBA1 (glucosylceramidase beta 1): involved in, IEA; ISS

Genes annotated directly: involved in, IEA (6):
- GAL3ST1 (galactose-3-O-sulfotransferase 1)
- GAL3ST2 (galactose-3-O-sulfotransferase 2)
- GAL3ST3 (galactose-3-O-sulfotransferase 3)
- GAL3ST4 (galactose-3-O-sulfotransferase 4)
- GBA2 (glucosylceramidase beta 2)
- ST3GAL2 (ST3 beta-galactoside alpha-2,3-sialyltransferase 2)

Further genes annotated to more specific terms (49):
- PIGZ (phosphatidylinositol glycan anchor biosynthesis class Z (Gwada blood group))
- UGCG (UDP-glucose ceramide glucosyltransferase)
- FUT9 (fucosyltransferase 9)
- SPTLC1 (serine palmitoyltransferase long chain base subunit 1)
- ST6GALNAC5 (ST6 N-acetylgalactosaminide alpha-2,6-sialyltransferase 5)
- PIGU (phosphatidylinositol glycan anchor biosynthesis class U)
- PIGA (phosphatidylinositol glycan anchor biosynthesis class A)
- B4GALT6 (beta-1,4-galactosyltransferase 6)
- PIGK (phosphatidylinositol glycan anchor biosynthesis class K)
- PIGX (phosphatidylinositol glycan anchor biosynthesis class X)
- A4GALT (alpha 1,4-galactosyltransferase)
- ARV1 (ARV1 homolog, fatty acid homeostasis modulator)
- PIGF (phosphatidylinositol glycan anchor biosynthesis class F)
- SPTSSA (serine palmitoyltransferase small subunit A)
- PGAP4 (post-GPI attachment to proteins GalNAc transferase 4)
- PIGQ (phosphatidylinositol glycan anchor biosynthesis class Q)
- PIGW (phosphatidylinositol glycan anchor biosynthesis class W)
- LOC397380 (beta-1,4-galactosyltransferase 4)
- SPTLC2 (serine palmitoyltransferase long chain base subunit 2)
- PIGO (phosphatidylinositol glycan anchor biosynthesis class O)
- B4GALT5 (beta-1,4-galactosyltransferase 5)
- DEGS1 (delta 4-desaturase, sphingolipid 1)
- ST8SIA6 (ST8 alpha-N-acetyl-neuraminide alpha-2,8-sialyltransferase 6)
- ST6GALNAC6 (ST6 N-acetylgalactosaminide alpha-2,6-sialyltransferase 6)
- ST8SIA4 (ST8 alpha-N-acetyl-neuraminide alpha-2,8-sialyltransferase 4)
- PGAP3 (post-GPI attachment to proteins phospholipase 3)
- PIGL (phosphatidylinositol glycan anchor biosynthesis class L)
- PIGS (phosphatidylinositol glycan anchor biosynthesis class S)
- PIGG (phosphatidylinositol glycan anchor biosynthesis class G)
- B3GALT4 (beta-1,3-galactosyltransferase 4)
- PIGV (phosphatidylinositol glycan anchor biosynthesis class V)
- PIGN (phosphatidylinositol glycan anchor biosynthesis class N)
- ST6GALNAC3 (ST6 N-acetylgalactosaminide alpha-2,6-sialyltransferase 3)
- PGAP2 (post-GPI attachment to proteins 2)
- PLEKHA8 (pleckstrin homology domain containing A8)
- ST6GALNAC4 (ST6 N-acetylgalactosaminide alpha-2,6-sialyltransferase 4)
- ST3GAL1 (ST3 beta-galactoside alpha-2,3-sialyltransferase 1)
- PIGC (phosphatidylinositol glycan anchor biosynthesis class C)
- DPM1 (dolichyl-phosphate mannosyltransferase subunit 1, catalytic)
- LOC110256448 (phosphatidylinositol N-acetylglucosaminyltransferase subunit Y-like)
- PIGP (phosphatidylinositol glycan anchor biosynthesis class P)
- DPM2 (dolichyl-phosphate mannosyltransferase subunit 2, regulatory)
- FA2H (fatty acid 2-hydroxylase)
- PIGH (phosphatidylinositol glycan anchor biosynthesis class H)
- KDSR (3-ketodihydrosphingosine reductase)
- MPPE1 (metallophosphoesterase 1)
- DPM3 (dolichyl-phosphate mannosyltransferase subunit 3, regulatory)
- A0A8W4F6H6
- B4GALNT1 (beta-1,4-N-acetyl-galactosaminyltransferase 1)
